Organism: Homo sapiens
Source: Orphanet rare diseases and associated genes

Associated genes (1):
- PNPLA6 (patatin like domain 6, lysophospholipase): disease-causing germline mutation(s), PMID:24355708

Disease: Ataxia-hypogonadism-choroidal dystrophy syndrome
A very rare autosomal recessive, slowly progressive neurodegenerative disorder characterized by the triad of cerebellar ataxia (that generally manifests at adolescence or early adulthood), chorioretinal dystrophy, which may have a later onset (up to the fifth-sixth decade) leading to variable degrees of visual impairment, and hypogonadotropic hypogonadism (delayed puberty and lack of secondary sex characteristics). Ataxia-hypogonadism-choroidal dystrophy syndrome belongs to a clinical continuum of neurodegenerative disorders along with the clinically overlapping cerebellar ataxia-hypogonadism syndrome.
Identifier: ORPHA:1180
Parent terms: is a Hereditary ataxia; is a Rare disorder with progressive predominantly chorioretinal disorder as a major feature; is a Rare disorder with multisystemic involvement and congenital hypogonadotropic hypogonadism
